Organism: Homo sapiens
Source: ChEA3 tissue library, pancreas
Content: genes co-expressed with the factor in samples of this tissue

Co-expressed genes (300):
ZNF774, ORC4, MORC4, FAM241A, GSG1, BLOC1S6, TMEM45A, RP11-153M7.3, SULT1B1, ATP9B, KPNA5, AC073333.1, SPATA6L, STRC, GNRHR2, RPAP2, UBE2V1P1, FRK, CYSLTR1, TBC1D8B, ODF2L, MPV17L, ASTN2, SFT2D2, NOPCHAP1,
ZNF791, RP11-551L14.4, FSIP2, LHFPL5, SEPTIN7P2, ZNF8, KIAA1328, ZNF382, FCAR, TAC4, ASB3, MIPOL1, KMT2A, SLC4A5, C4orf36, HERC2P5, TMEM212, PDE6A, CNKSR3, PCDHGA8, AGO3, TIGD1, EFCAB6, AAK1, MTRNR2L1,
AC017081.1, AC017081.3, USP8, INSL6, ZNF814, WDPCP, HERC2P8, EPB41L4A, CRYBB2P1, JMJD1C, UPB1, HTR3B, NUTM2HP, RP1L1, OPHN1, XPNPEP3, SMG1P1, REV3L, DDHD1, OPRM1, EFCAB5, RP11-1023L17.1, ATP6V0A2, RP11-226E21.4, ZNF383,
ZNF37A, MTND2P2, NPIPB4, DCDC1, CDKL5, KMT2C, PARP15, CHD2, TMEM182, OLA1P3, ZNF442, HNRNPA1P68, AC009060.1, LDHAL6CP, FBXO24, ZNF891, OR7E162P, GYG2P1, ESR2, SKINT1L, ADGRD2, ZNF37BP, FAM228B, CARINH, LCLAT1,
HTN1, CFLAR, MTRNR2L6, AF111168.1, DAPK2, VPS13B, RP11-157L3.11, RP11-359I18.1, AC079753.4, ADAMTSL3, POU5F2, ATXN3, C2CD3, NUBPL, MTND5P26, YBX1P8, AL023875.1, C2orf92, MDM4, CCDC30, AIG1P1, HLA-DQA1, EBLN2, RP11-216M21.1, MTCYBP32,
USP49, MYLK3, PEAK1, DNAJC19P5, KIF6, FAM227A, RP11-182I10.1, RP11-307A17.2, RP11-82O19.2, CCDC122, ZNF280D, ABCC9, FTO, LRCH3, CFAP69, MTND5P15, ZNF571, DAO, ZSCAN30, INTU, HELB, RP11-526A4.1, SLFN12L, GOLGA2P5, RP5-926E3.1,
ZNF506, MTND5P2, MTRNR2L10, DNAJB7, TET2, NIBAN3, LRRC37B, DIP2C-AS1, PRDM7, CA5B, KCNJ10, ZNF793, AC012513.4, CFAP54, GPATCH2L, FOXP1, POU2F1, DNHD1, IQCF3, HINFP, MTRNR2L12, ALOX12P2, BAZ2B, FBXW12, NCBP3,
ZNF26, ASH1L, C5AR2, RP11-289A15.1, SRARP, SHPRH, MTND4P32, ADAM32, ZNF665, ACSM2B, CTC-281F24.3, SPRED3, BMS1P1, CCDC169, CTD-2325K12.1, MTND5P14, ZNF529, RP3-406A7.5, MBD5, RPS6KA5, ZNF19, HTRA4, RP11-455G16.1, RP11-174N3.4, ZC3H11D,
WHAMM, FBXL20, OR4A14P, RPL12P20, NECTIN4-AS1, SAG, IGHVII-30-43, RP11-548H18.2, AC004824.1, AC004824.2, RBBP6, POU6F2, ZNF101, CSPG4P12, CA5A, CFAP74, XKR4, RPL36AP33, GRAMD4P3, AC131263.1, HYDIN2, RP3-425C14.6, ZNF519, MTND1P11, ZNF233,
RP11-449H3.3, DMTF1, FAM221A, RP11-365D9.1, XKR9, HTN3, SLC24A1, SPEN, ARHGAP22, CATSPER2, ZNF292, ZBTB8B, C10orf53, UBE2Q2P8, RBM28, AC016549.1, ZC3H12D, REDIC1, SLC9A4, EPPIN, GTF2IP7, RP11-592P9.3, CACYBPP1, FBXO15, ATXN7,
ZNF471, SSBP2, OR1A2, ZNF829, RP11-571F15.2, IL12RB1, RP11-382A20.1, COX6CP13, ALPK1, RP11-475D10.5, ACSM2A, MOSPD2, CYP4F8, ZNF713, RP11-44D5.1, AP4S1, ASPA, PAICSP1, ANKHD1, ZNF556, SLC35E3, SPN, KCTD19, RP11-667K14.8, DNAJC19P1,
CHD7, CATSPERG, IDI2, MTCYBP3, TSPAN10, RP11-927P21.12, CORIN, IQCN, WFDC1, AP002962.1, RICTOR, ACR, AMD1P4, PER2, NEDD4, HMGB3P7, RDH16, RP11-697N18.2, RP11-504P24.3, NPIPB6, GABPB2, USF3, NPM1P30, MAB21L3, HLA-V

Transcription factor: REL (REL proto-oncogene, NF-kB subunit)
